Organism: Homo sapiens
Source: Orphanet rare diseases and associated genes

Associated genes (4):
- CCDC22 (CCC complex scaffolding subunit CCDC22): disease-causing germline mutation(s) (loss of function), PMID:24916641
- DPYSL5 (dihydropyrimidinase like 5): disease-causing germline mutation(s), PMID:33894126
- VPS35L (VPS35 endosomal protein sorting factor like): disease-causing germline mutation(s), PMID:31712251
- WASHC5 (WASH complex subunit 5): disease-causing germline mutation(s), PMID:24065355

Disease: 3C syndrome
Cranio-cerebello-cardiac (3C) syndrome is a rare multiple congenital anomalies syndrome characterized by craniofacial (prominent occiput and forehead, hypertelorism, ocular coloboma, cleft palate), cerebellar (Dandy-Walker malformation, cerebellar vermis hypoplasia) and cardiac (tetralogy of Fallot, atrial and ventricular septal defects) anomalies.
Identifier: ORPHA:7
Parent terms: is a Syndrome with a Dandy-Walker malformation as a major feature; is a Multiple congenital anomalies/dysmorphic syndrome-intellectual disability; is a Genetic syndrome with a Dandy-Walker malformation as a major feature; is a Genetic multiple congenital anomalies/dysmorphic syndrome-intellectual disability
